Disease: gastric cardia carcinoma
Species: Mus musculus
Database: Alliance of Genome Resources disease annotations
Identifier: DOID:6270
Synonyms: carcinoma of cardia of stomach
Parent terms: is a cardia cancer; is a stomach carcinoma
Child terms with annotated genes: gastric cardia adenocarcinoma (2)
Evidence codes: IEA electronic annotation

Associated genes (1):
- Xrcc1 (X-ray repair complementing 1): implicated via orthology, IEA based on XRCC1 (Hsa)

Further genes annotated to more specific terms (1):
Alb
